SAV1 (Homo sapiens): relations recorded in MSigDB transcription factor motif sets

SAV1 has its expression controlled by CEBPA; EN1; HOXA4; SMAD3; TLX2.